# GOLPH3L

Organism: Homo sapiens
Source: miEAA, miRTarBase mature

microRNAs (17):
hsa-miR-10b-3p hsa-miR-1225-3p hsa-miR-1233-3p hsa-miR-128-3p hsa-miR-15a-5p hsa-miR-16-5p hsa-miR-218-5p hsa-miR-219b-3p hsa-miR-302f hsa-miR-3190-3p hsa-miR-491-3p hsa-miR-493-3p hsa-miR-6077 hsa-miR-6715b-3p hsa-miR-6807-5p hsa-miR-6840-3p hsa-miR-7-5p
